Organism: Mus musculus
Source: miEAA, miRTarBase mature

microRNAs (8):
mmu-miR-150-5p mmu-miR-1971 mmu-miR-1981-5p mmu-miR-223-3p mmu-miR-3110-5p mmu-miR-362-5p mmu-miR-5125 mmu-miR-5127

microRNA set: F2r
